# cytoplasmic side of lysosomal membrane

Organism: Homo sapiens
Source: miEAA, miRPathDB GO Cellular component mature

microRNAs (1):
hsa-miR-324-3p
